CDC42BPA (CDC42 binding protein kinase alpha)
Homo sapiens, KEA3, prePPI library

Content: binding partners predicted by PrePPI

Interacting proteins (433):
CASK, HSP90B1, DAPK1, HIPK1, STRADB, MAP4K1, CALR, EPHA3, WNK1, RICTOR, MAPK1, MAP2K3, TRIO, RIPK3, CTNNB1, RPS6KL1, CCNY, BMPR1B, MARK2, CDK4, TSC2, CAMKK2, TAOK2, ABI2, PDPK1,
KIT, CSNK2A2, RAD23B, MAP3K10, SRPK1, ERBB4, PAK2, CLK4, BMPR2, WAS, MYLK, KIF20B, RPS6KB2, ERN1, RSF1, PAK6, ELAVL1, EGFR, NUAK2, CCKAR, KSR1, LMTK1, TAOK3, STK4, PLEK,
IGF1R, MAPKAPK5, CSNK1A1, MAP3K20, RAC3, SOCS3, DYRK1A, ABL2, MAP4K3, NCK1, PRKAR2B, SIPA1L1, MARK3, DCLK1, RHOA, PDGFRA, MAP4K2, ARAF, ESPN, PAN2, EZR, HECTD1, MAP2K5, MAP3K2, OPHN1,
PRKCQ, KCTD17, CCND2, ULK1, DYRK1B, MSN, YWHAE, CAMKK1, PRKACB, CENPQ, CALD1, APC, PRKCA, PIK3R4, ACVR1, FER, PLK3, GRK4, STK38L, ARAP1, RPS6KC1, PAK5, STK3, NPHP1, SCYL2,
SPTAN1, MAP3K13, FYN, RDX, RHOQ, PTK7, EPHA4, GRK7, ILK, SH2B2, SRC, ESYT2, HSPA4, TGFBR2, DSTYK, BRSK1, CDK5R1, CDC42BPB, MAST2, EPHA2, PRKCD, MAST4, ANTXR1, RYK, GRK6,
STK11, PLK1, SNRK, GNB1, PRKCH, SRPK2, KRAS, AKT2, TBCK, CUL3, SFN, MAST1, YWHAH, ITK, BTK, MINK1, CSNK1E, LURAP1L, SP1, FGF7, SHC1, CDK13, RHOJ, NCK2, PKN1,
PRKAA1, MAP3K3, APP, TLN1, DAPK2, PLK5, ACTN4, CHUK, TLK2, CCNT1, ROCK1, RND3, NEK6, GSK3B, EP300, DDX3X, PDGFRB, DDR2, YES1, NEK3, PLK4, MAP3K5, GPR65, FGFR1, CALU,
MYL9, MAPK8, MYL12A, CDC42, RHOU, KMT2A, NPR2, SPTA1, CSK, AAK1, YWHAQ, CDK14, STK25, SPTBN1, JAK2, STK32B, RBL2, GRB10, PRKACA, LATS2, LYN, CAMK2G, ERN2, IBTK, BCR,
VRK1, PRKCI, BTRC, MAP2K1, IRS1, CHEK1, TNNI3K, CAMK2A, TLK1, TGM2, PRKD1, PAK1, CSNK2A3, CTDSPL2, PTK2, ATP2C1, TRAF6, MYO3A, TGFBR1, EPB41, FGFR2, FGF10, WASL, CLASP2, TRPM7,
CDK1, RACGAP1, PTK2B, CDK2, RAC1, CDC42BPA, LATS1, MYL2, DMPK, PAK4, STK38, NRAS, MAP3K4, PHKG2, LGR4, GSK3A, EIF2AK2, FHL2, STK26, RBL1, LIMCH1, KALRN, RPS6KA4, LRRK2, FLNA,
INF2, CAMK1D, PHKG1, MAPK14, BMPR1A, GNB4, NRK, CDK9, IRAK1, SMAD3, RPS6KA1, TRIM28, CAMK2D, RPS6KA6, RND1, RPS6KB1, MAP2K7, MTOR, OXSR1, CCNA2, TNIK, MAP3K1, CSNK2A1, MARK4, SIK2,
CCNB1, ERBB3, RIPK1, FGFR3, PACSIN2, MYO3B, CUL1, ACVR1B, MKNK1, PKN2, PRKG2, GUCY2F, TAOK1, ABI1, FERMT2, MAPK6, FGFR4, TESK1, CCNF, BRSK2, STK24, PAK3, BMP2K, HIPK2, CDC23,
NEK2, PRKD2, PPP1R12C, ATM, YWHAB, TSSK2, S100A9, MAP2K6, NLK, STAT1, MAPK10, DLG1, INKA2, UHMK1, CCDC88A, AKT3, EPS8, CSNK1G3, EPB41L1, RPS6KA3, TESK2, JAK1, SLK, MYH10, SPEG,
RBM8A, GRK2, MAP2K2, FGD2, PXK, MAP4K4, PRKD3, CIT, PPP1R12A, MARK1, BRAF, IKBKB, PTPN11, INPPL1, SPTBN4, GRB2, LIMK1, ARHGAP26, CILK1, RPS6KA2, HRAS, MKNK2, RALA, RAN, BRCA1,
RB1, RAC2, PKN3, BCAR1, NEK1, MOS, MAP3K8, TTBK2, CDK11B, PRKCE, PRKAR1B, ULK2, NUDT12, PRKAR2A, ROCK2, CRK, SKA3, PHACTR3, CAMK1G, MAP2K4, DTNBP1, MAPRE1, MATK, CLTC, CAPN10,
TEC, CAMKV, ABL1, ARHGEF11, PRKG1, CDK5, PRKCG, EPHB6, PRKACG, NIM1K, CDC37, CDC42BPG, PAFAH1B1, YWHAG, DAAM1, CCND1, CSNK1G1, MAP3K12, CDK11A, TNK2, BMX, CSNK1D, KIF23, HDAC1, FGD4,
CCND3, DCLK2, MAST3, MAP4K5, TRIP10, VARS1, MAP3K7, KIDINS220, GRK5, NEK9, AKT1, RAF1, CSNK1A1L, STK32C, YWHAZ, NUAK1, MAPK3, STK36, RASA1, DAPK3, SSH1, NTRK1, MYH9, LRRK1, HIPK3,
PRKCZ, TAF1, PLEK2, PRKCB, CAMK1, AURKA, TRIB3, LIMK2
